GO term: DNA-directed RNA polymerase activity
Species: Macaca mulatta
Database: Gene Ontology annotations
Description: Catalysis of the reaction: nucleoside triphosphate + RNA(n) = diphosphate + RNA(n+1). Utilizes a DNA template, i.e. the catalysis of DNA-template-directed extension of the 3'-end of an RNA strand by one nucleotide at a time. Can initiate a chain 'de novo'.
Identifier: GO:0003899
Parent terms: is a 5'-3' RNA polymerase activity
Aspect: molecular function
Evidence codes: IBA biological aspect of ancestor; IEA electronic annotation

Genes annotated directly (4):
- POLRMT (RNA polymerase mitochondrial): enables, IEA; IBA
- PRIM1 (DNA primase subunit 1): enables, IEA; IBA
- PRIM2 (DNA primase subunit 2): contributes to, IEA
- PRIMPOL (primase and DNA directed polymerase): enables, IEA; IBA

Genes annotated directly: enables, IEA | contributes to, IBA (8):
POLR1B POLR1H POLR2F POLR2H POLR2I POLR2J POLR3B POLR3K

Genes annotated directly: contributes to, IBA | enables, IEA (6):
POLR1A, POLR1C, POLR2A, POLR2B, POLR2E, POLR3A

Genes annotated directly: enables, IEA (5):
- POLR1D (RNA polymerase I and III subunit D)
- POLR2C (RNA polymerase II subunit C)
- POLR2K (RNA polymerase II, I and III subunit K)
- POLR2L (RNA polymerase II, I and III subunit L)
- POLR3H (RNA polymerase III subunit H)
